# Deficiency Of Acetyl-Coa Acetyltransferase

Organism: Homo sapiens
Source: Harmonizome dataset DisGeNET Gene-Disease Associations
Set type: disease
Association: gene-disease associations curated from genetic association studies
Measurement: genetic association by data aggregation from genome-wide association and other genetic association studies

Genes (7):
- ACAA1 (acetyl-CoA acyltransferase 1)
- ACAA2 (acetyl-CoA acyltransferase 2)
- ACAT1 (acetyl-CoA acetyltransferase 1)
- ACAT2 (acetyl-CoA acetyltransferase 2)
- CBS (cystathionine beta-synthase)
- HADHB (hydroxyacyl-CoA dehydrogenase trifunctional multienzyme complex subunit beta)
- OXCT1 (3-oxoacid CoA-transferase 1)

Link: https://www.disgenet.org/browser/0/1/0/C1536500
